# MP_INCREASED_CD4_NEGATIVE_NK_T_CELL_NUMBER

Organism: Mus musculus
Source: MSigDB 2026.2.Mm, Mammalian Phenotype Ontology

increase in the number of CD4-negative NK T cells

Members (15):
- Pepd (peptidase D)
- Bahd1 (bromo adjacent homology domain containing 1)
- Pdgfc (platelet-derived growth factor, C polypeptide)
- Gimap6 (GTPase, IMAP family member 6)
- Cog6 (component of oligomeric golgi complex 6)
- Gmds (GDP-mannose 4, 6-dehydratase)
- Dph6 (diphthamine biosynthesis 6)
- Bach2 (BTB and CNC homology, basic leucine zipper transcription factor 2)
- Adrb3 (adrenergic receptor, beta 3)
- Arpc1b (actin related protein 2/3 complex, subunit 1B)
- Tmprss6 (transmembrane serine protease 6)
- Prkab1 (protein kinase, AMP-activated, beta 1 non-catalytic subunit)
- Sik3 (SIK family kinase 3)
- Pip4p1 (phosphatidylinositol-4,5-bisphosphate 4-phosphatase 1)
- Mettl6 (methyltransferase 6, methylcytidine)

Exact source: MP:0013511
